# BAIAP3

Organism: Homo sapiens
Source: miEAA, miRTarBase mature

microRNAs (4):
- hsa-miR-3141
- hsa-miR-4462
- hsa-miR-4685-5p
- hsa-miR-6837-5p
